Gene list: C5orf24
Species: Homo sapiens
Database: Enrichr library BioPlex 2017
Set type: proteins that physically interact with the named protein or belong to its complex
Resource: http://bioplex.hms.harvard.edu/

Genes (16):
- MEIS1 (Meis homeobox 1)
- PBX1 (PBX homeobox 1)
- STK11 (serine/threonine kinase 11)
- DCAF16 (DDB1 and CUL4 associated factor 16)
- GOPC (golgi associated PDZ and coiled-coil motif containing)
- WDR45B (WD repeat domain 45B)
- PKNOX1 (PBX/knotted 1 homeobox 1)
- CAB39 (calcium binding protein 39)
- STRADA (STE20 related adaptor alpha)
- ADO (2-aminoethanethiol dioxygenase)
- PBX3 (PBX homeobox 3)
- MAPK9 (mitogen-activated protein kinase 9)
- PPP2R2D (protein phosphatase 2 regulatory subunit Bdelta)
- PKNOX2 (PBX/knotted 1 homeobox 2)
- CHFR (checkpoint with forkhead and ring finger domains)
- PBX2 (PBX homeobox 2)
